Gene list: phospholipase
Species: Homo sapiens
Database: Harmonizome dataset Phosphosite Textmining Biological Term Annotations
Set type: biological term
Association: protein-biological term associations by occurrence of biological term in abstracts of publications describing phosphosite on protein
Measurement: association by text-mining

Genes (184):
ACACA, ACACB, ADRA1B, ADRA2A, AGTR1, AKT1, ALK, ALOX5, ANXA2, ATF1, AXL, BAD, BCL2, BDKRB2, BLNK, BMX, BTK, CACNA1D, CAMK2A, CAPN2, CASR, CBL, CCR5, CD19, CD22,
CD5, CD79A, CFL1, CLEC1B, CREB1, CRHR1, CRKL, CSF1R, CSF2RB, CSNK1E, DAPP1, DGKA, EGFR, ELAVL1, ELK1, EPOR, ERBB2, ESR1, F3, FCRL4, FGFR1, FGFR2, FLT1, GAB1, GABRB3,
GIT1, GJA1, GNA11, GNA15, GPLD1, GRIA1, GRIA2, GRIA3, GRIN1, GRK2, GSK3A, GSK3B, GSN, HCLS1, HCRTR1, HDAC5, HDAC7, IKBKB, IRS1, ITGB3, ITK, JAK2, JUN, KCNA1, KCNA2,
KCNJ3, KCNJ5, KCNK10, KDR, KIDINS220, KIT, LAT, LAT2, LCK, LCP2, LYN, MAG, MAP2K1, MAP4K1, MAPK1, MAPK14, MAPK3, MAPK8, MAPKAPK2, MAPRE3, MARCKS, MERTK, MET, MPIG6B, MTOR,
MYL12B, MYL9, NFAT5, NFKBIA, NOS3, NPHS1, NR3C1, NTRK1, NTRK2, NTRK3, NUAK1, PAK1, PDGFRA, PDGFRB, PEA15, PIP5K1C, PITPNA, PLA2G4A, PLA2G6, PLCB1, PLCB3, PLCD1, PLCG1, PLCG2, PLCL1,
PLD1, PLD2, PLN, PLXNB1, PNPLA8, PPP1R12A, PPP1R14A, PPP1R1B, PRDX6, PRKAA1, PRKAA2, PRKCD, PRKCE, PRKCZ, PRKD1, PRKD2, PTEN, PTGIR, PTH1R, PTK2, PTK2B, PTPN11, PTPN6, RACK1, RAF1,
RASGRP1, RASGRP3, RGS4, RPS6KA1, RPS6KA3, RPS6KA5, RPS6KB1, RYR2, SH2B3, SH3BP2, SHC1, SIT1, SLC9A3, SNAP23, SNAP25, SNAP91, SNCA, SRC, STAT1, STAT3, STAT5A, STK11, STK38L, SYK, TRPC3,
TRPV1, TRPV4, TRPV5, VASP, VAV1, VCP, VIL1, ZAP70, ZC3HC1
